microRNA set: Acox3
Species: Mus musculus
Database: miEAA, miRTarBase mature

microRNAs (1):
mmu-miR-26a-5p
